ribosomal small subunit binding
Canis lupus familiaris, Gene Ontology annotations

Binding to a small ribosomal subunit.

Identifier: GO:0043024
Parent terms: is a ribosome binding
Aspect: molecular function
Evidence codes: IBA biological aspect of ancestor; IEA electronic annotation

Genes annotated directly (2):
- PTCD3 (pentatricopeptide repeat domain 3): enables, IEA; IBA
- ERAL1 (Era like 12S mitochondrial rRNA chaperone 1): enables, IBA; IEA

Genes annotated directly: enables, IEA (5):
- DHX29 (DExH-box helicase 29)
- LARP1 (La ribonucleoprotein 1, translational regulator)
- MTIF3 (mitochondrial translational initiation factor 3)
- RBFA (ribosome binding factor A)
- USP16 (ubiquitin specific peptidase 16)

Genes annotated directly: enables, IBA (6):
- A0A8I3MP59
- A0A8I3PBW6
- A0A8I3S739
- DENR (density regulated re-initiation and release factor)
- EIF1 (eukaryotic translation initiation factor 1)
- EIF1B (eukaryotic translation initiation factor 1B)
